histone acetylation (GO:0016573)
Caenorhabditis elegans, WormEnrichr library GO Biological Process GeneRIF

Set type: genes linked to the term through PubMed papers that mention both

Genes (10):
- htas-1 (Histone H2A)
- him-5 (High Incidence of Males (increased X chromosome loss))
- hcp-3 (Histone H3-like centromeric protein hcp-3)
- mec-17 (Alpha-tubulin N-acetyltransferase 1;N-acetyltransferase domain-containing protein)
- bet-1 (Bromodomain-containing protein bet-1)
- daf-16 (Forkhead box protein O)
- knl-2 (Kinetochore null protein 2)
- blmp-1 (B lymphocyte-induced maturation protein 1 homolog)
- lin-53 (putative histone-binding protein lin-53)
- sir-2.4 (NAD-dependent protein deacetylase sir-2.4)
